GO Biological Process Annotations 2023
Organism: Homo sapiens
Source: Harmonizome
curated annotations of genes with biological processes

## gastric acid secretion
The regulated release of gastric acid (hydrochloric acid) by parietal or oxyntic cells during digestion. (Gene Ontology, GO_0001696)
Genes: GHRL

## carotenoid catabolic process
Genes: BCO2

## ammonium import across plasma membrane
Genes: AQP8, SLC12A4, SLC12A6, SLC12A7

## regulation of germ cell proliferation
Genes: RHBDD1

## cell migration in hindbrain
The orderly movement of a cell that will reside in the hindbrain. (Gene Ontology, GO_0021535)
Genes: PHOX2B, SEMA4C

## response to sodium dodecyl sulfate
Any process that results in a change in state or activity of a cell or an organism (in terms of movement, secretion, enzyme production, gene expression, etc.) as a result of a sodium dodecyl sulfate (SDS) stimulus. (Gene Ontology, GO_0072706)
Genes: ZNF16

## negative regulation of autophagic cell death
Genes: ATG5, LAPTM5, TREM2

## loop of Henle development
The process whose specific outcome is the progression of the loop of Henle over time, from its formation to the mature structure. The loop of Henle is a nephron tubule that connects the proximal convoluted tubule to the distal convoluted tubule. (Gene Ontology, GO_0072070)
Genes: POU3F3, WNT7B

## regulation of Rap protein signal transduction
Any process that modulates the frequency, rate or extent of Rap protein signal transduction. (Gene Ontology, GO_0032487)
Genes: KIF14, RDX

## T cell aggregation
The adhesion of one T cell to one or more other T cells via adhesion molecules. (Gene Ontology, GO_0070489)
Genes: MSN, ZAP70

## liposaccharide metabolic process
The chemical reactions and pathways involving liposaccharide. (Gene Ontology, GO_1903509)
Genes: FUT2, ST3GAL6, ST6GALNAC4

## regulation of cardiac muscle tissue growth
Any process that modulates the frequency, rate or extent of cardiac muscle growth. (Gene Ontology, GO_0055021)
Genes: BMPR1A, RUNX1, TGFBR1

## positive regulation of eye pigmentation
Any process that activates or increases the frequency, rate or extent of establishment of a pattern of pigment in the eye of an organism. (Gene Ontology, GO_0048075)
Genes: HPS4

## response to yeast
Any process that results in a change in state or activity of a cell or an organism (in terms of movement, secretion, enzyme production, gene expression, etc.) as a result of a stimulus from a yeast species. (Gene Ontology, GO_0001878)
Genes: CLEC6A, CLEC7A, PLCG2

## positive regulation of protein glycosylation
Any process that activates or increases the frequency, rate or extent of the glycosylation of one or more amino acid residues within a protein. Protein glycosylation is the addition of a carbohydrate or carbohydrate derivative unit to a protein amino acid, e.g. the addition of glycan chains to proteins. (Gene Ontology, GO_0060050)
Genes: ALG10B, CHP1, GOLGA2, RAMP1, SLC51B

## regulation of B cell tolerance induction
Any process that modulates the frequency, rate, or extent of B cell tolerance induction. (Gene Ontology, GO_0002661)
Genes: TGFBR2

## peptide cross-linking via chondroitin 4-sulfate glycosaminoglycan
The formation of a cross-link between peptide chains mediated by a chondroitin 4-sulfate glycosaminoglycan that originates from a typical O-glycosidic link to serine of one chain; the other chain is esterified, via the alpha-carbon of its C-terminal Asp, to C-6 of an internal N-acetylgalactosamine of the glycosaminoglycan chain. (Gene Ontology, GO_0019800)
Genes: NDNF

## negative regulation of vasculogenesis
Any process that stops, prevents or reduces the frequency, rate or extent of vasculogenesis. (Gene Ontology, GO_2001213)
Genes: SORD

## regulation of autophagosome size
Genes: ATP13A2, DNAJC16

## neuroblast migration
The orderly movement of a neuroblast from one site to another, often during the development of a multicellular organism or multicellular structure. A neuroblast is any cell that will divide and give rise to a neuron. (Gene Ontology, GO_0097402)
Genes: SIX3

## negative regulation of neuron maturation
Any process that stops, prevents, or reduces the frequency, rate or extent of neuron maturation. (Gene Ontology, GO_0014043)
Genes: EDNRB

## palmitic acid metabolic process
The chemical reactions and pathways involving palmitic acid. (Gene Ontology, GO_1900533)
Genes: ACOT7, LOC344967

## phosphorelay signal transduction system
A conserved series of molecular signals found in prokaryotes and eukaryotes; involves autophosphorylation of a histidine kinase and the transfer of the phosphate group to an aspartate that then acts as a phospho-donor to response regulator proteins. (Gene Ontology, GO_0000160)
Genes: MMS19

## psychomotor behavior
Genes: C12orf57

## regulation of nucleobase-containing compound metabolic process
Any cellular process that modulates the frequency, rate or extent of the chemical reactions and pathways involving nucleobases, nucleosides, nucleotides and nucleic acids. (Gene Ontology, GO_0019219)
Genes: NOVA2, PCBP2, PCBP3, RASA1

## dolichyl diphosphate biosynthetic process
The chemical reactions and pathways resulting in the formation of dolichyl diphosphate, a diphosphorylated dolichol derivative. (Gene Ontology, GO_0006489)
Genes: DHDDS, DOLK, DOLPP1, NUS1P3, SRD5A3

## aggresome assembly
The aggregation, arrangement and bonding together of a set of components to form an aggresome; requires the microtubule cytoskeleton and dynein. (Gene Ontology, GO_0070842)
Genes: BAG3, HDAC6, PRKN, TRIM37, UBD

## meiotic DNA recombinase assembly
Genes: RAD51C

## antifungal humoral response
An immune response against a fungus mediated through a body fluid. An example of this process is the antifungal humoral response in Drosophila melanogaster. (Gene Ontology, GO_0019732)
Genes: DEFA4, FAM3A, IL36RN, LTF, RARRES2

## proximal tubule development
The process whose specific outcome is the progression of the proximal tubule over time, from its formation to the mature structure. In mammals, the proximal tubule is a nephron tubule that connects Bowman's capsule to the descending thin limb of the loop of Henle. It has a brush border epithelial morphology. (Gene Ontology, GO_0072014)
Genes: AQP11, PKD1

